Structure: ABarappaaa
Species: Caenorhabditis elegans
Database: Alliance of Genome Resources curated wild-type expression
Description: embryonic cell
Identifier: WBbt:0006440
Parent terms: is a embryonic cell

Genes expressed here (2):
- egl-18 (Putative transcription factor egl-18): (Nematoda Life Stage, in situ reporter) PMID:11532911
- elt-6 (Transcription factor elt-6): (Nematoda Life Stage, in situ reporter) PMID:11532911
